dobutamine
Homo sapiens, DrugCentral

Targets (26):
- CA12 (carbonic anhydrase 12): pKi 5.36; enzyme
- CA4 (carbonic anhydrase 4): pKi 5.05; enzyme
- ADRA1D (adrenoceptor alpha 1D): pKi 7.347; gpcr
- SLC22A1 (solute carrier family 22 member 1): pIC50 5.38; transporter
- CA14 (carbonic anhydrase 14): pKi 4.92; enzyme
- CA5B (carbonic anhydrase 5B): pKi 6.05; enzyme
- CA13 (carbonic anhydrase 13): pKi 5.02; enzyme
- ADRB1 (adrenoceptor beta 1): agonist; mechanism of action; pEC50 5.5; gpcr
- CA7 (carbonic anhydrase 7): pKi 5.37; enzyme
- EGFR (epidermal growth factor receptor): pIC50 5.256; kinase
- CA3 (carbonic anhydrase 3): pKi 5.13; enzyme
- SLC6A4 (solute carrier family 6 member 4): pKi 5.997; transporter
- DRD3 (dopamine receptor D3): pKi 5.771; gpcr
- CA2 (carbonic anhydrase 2): pKi 6.32; enzyme
- CA6 (carbonic anhydrase 6): pKi 5.02; enzyme
- LCK (LCK proto-oncogene, Src family tyrosine kinase): pIC50 5.258; kinase
- CA9 (carbonic anhydrase 9): pKi 5.01; enzyme
- SLC6A3 (solute carrier family 6 member 3): pKi 6.91; transporter
- FYN (FYN proto-oncogene, Src family tyrosine kinase): pIC50 5.401; kinase
- CA5A (carbonic anhydrase 5A): pKi 6.14; enzyme
- CA1 (carbonic anhydrase 1): pKi 5.72; enzyme
- COMT (catechol-O-methyltransferase): pKm 4.301; enzyme
- SLC6A2 (solute carrier family 6 member 2): pKi 6.42; transporter
- ADRA2B (adrenoceptor alpha 2B): pKi 5.868; gpcr
- ADRB2 (adrenoceptor beta 2): agonist; mechanism of action; pEC50 6.2; gpcr
- SIGMAR1 (sigma receptor chaperone 1): pKi 5.976; membrane receptor
